autosomal recessive nonsyndromic deafness 59
Rattus norvegicus, Rat Genome Database disease ontology annotations

An autosomal recessive nonsyndromic deafness that is characterized by prelingual onset with severe to profound, stable hearing loss and has material basis in mutation in the DFNB59 gene on chromosome 2q31.

Identifier: DOID:0110511
Synonyms: autosomal recessive deafness 59; AUTOSOMAL RECESSIVE NONSYNDROMIC HEARING LOSS 59; DFNB59; PJVK-RELATED DISORDER
Parent terms: is a autosomal recessive nonsyndromic deafness
Evidence codes: ISO sequence orthology; ISS sequence or structural similarity

Genes annotated directly (1):
- Pjvk (pejvakin): ISO from CTD; ISO from OMIM; ISO from ClinVar PMID:16804542; 1 more
